Set: PMC3470785-NIHMS377161-supplement-12.pdf-274-MAP2K2 MAP2K2
Species: Homo sapiens
Database: Enrichr library Rummagene kinases
Study: PMC3470785
Set type: gene sets mined from supplementary tables of open-access papers
Resource: https://rummagene.com/

Genes (29):
- DIAPH1 (diaphanous related formin 1)
- ARPC2 (actin related protein 2/3 complex subunit 2)
- CCNE1 (cyclin E1)
- COPS6 (COP9 signalosome subunit 6)
- RPN2 (ribophorin II)
- LAMA2 (laminin subunit alpha 2)
- RECQL4 (RecQ like helicase 4)
- KPNB1 (karyopherin subunit beta 1)
- ANXA2P2 (annexin A2 pseudogene 2)
- MTMR1 (myotubularin related protein 1)
- SPTSSA (serine palmitoyltransferase small subunit A)
- SNED1 (sushi, nidogen and EGF like domains 1)
- ANXA2 (annexin A2)
- LIN37 (lin-37 DREAM MuvB core complex component)
- CLBA1 (clathrin binding box of aftiphilin containing 1)
- CLCN2 (chloride voltage-gated channel 2)
- F2RL1 (F2R like trypsin receptor 1)
- PTPN18 (protein tyrosine phosphatase non-receptor type 18)
- CREB3L1 (cAMP responsive element binding protein 3 like 1)
- MAPRE2 (microtubule associated protein RP/EB family member 2)
- METTL18 (methyltransferase 18, RPL3 N3(tau)-histidine)
- CES2 (carboxylesterase 2)
- SUGP2 (SURP and G-patch domain containing 2)
- PRKCI (protein kinase C iota)
- PCBP2 (poly(rC) binding protein 2)
- COL2A1 (collagen type II alpha 1 chain)
- PLPPR4 (phospholipid phosphatase related 4)
- ABTB2 (ankyrin repeat and BTB domain containing 2)
- ZNF688 (zinc finger protein 688)
